Organism: Homo sapiens
Source: Human Protein Atlas

Genes (91):
- ADCY9 (adenylate cyclase 9)
- AHCYL2 (adenosylhomocysteinase like 2)
- ARHGAP8 (Rho GTPase activating protein 8)
- ATE1 (arginyltransferase 1)
- ATG16L1 (autophagy related 16 like 1)
- ATP13A5 (ATPase 13A5)
- ATP2B2 (ATPase plasma membrane Ca2+ transporting 2)
- ATP2B3 (ATPase plasma membrane Ca2+ transporting 3)
- BRD10 (bromodomain containing 10)
- C11orf52 (chromosome 11 open reading frame 52)
- C14orf180 (chromosome 14 open reading frame 180)
- C1QTNF5 (C1q and TNF related 5)
- CAAP1 (caspase activity and apoptosis inhibitor 1)
- CBX5 (chromobox 5)
- CLIC6 (CLIC family member 6)
- CLYBL (citramalyl-CoA lyase)
- CMKLR2 (chemerin chemokine-like receptor 2)
- COL9A1 (collagen type IX alpha 1 chain)
- CRPPA (CDP-L-ribitol pyrophosphorylase A)
- DCUN1D2 (defective in cullin neddylation 1 domain containing 2)
- DPP6 (dipeptidyl peptidase like 6)
- ELL3 (elongation factor for RNA polymerase II 3)
- EPCIP (exosomal polycystin 1 interacting protein)
- FGFR2 (fibroblast growth factor receptor 2)
- FRK (fyn related Src family tyrosine kinase)
- GABRA3 (gamma-aminobutyric acid type A receptor subunit alpha3)
- GALNT11 (polypeptide N-acetylgalactosaminyltransferase 11)
- GALNT17 (polypeptide N-acetylgalactosaminyltransferase 17)
- GEN1 (GEN1 structure-specific endonuclease)
- GPR155 (G protein-coupled receptor 155)
- GRM8 (glutamate metabotropic receptor 8)
- HDAC9 (histone deacetylase 9)
- HOGA1 (4-hydroxy-2-oxoglutarate aldolase 1)
- HS3ST3A1 (heparan sulfate-glucosamine 3-sulfotransferase 3A1)
- HTR2C (5-hydroxytryptamine receptor 2C)
- IFTAP (intraflagellar transport associated protein)
- ITPKB (inositol-trisphosphate 3-kinase B)
- JHY (junctional cadherin complex regulator)
- KCNJ13 (potassium inwardly rectifying channel subfamily J member 13)
- KL (klotho)
- METTL24 (methyltransferase like 24)
- MTARC2 (mitochondrial amidoxime reducing component 2)
- NARS2 (asparaginyl-tRNA synthetase 2, mitochondrial)
- NHSL2 (NHS like 2)
- NR6A1 (nuclear receptor subfamily 6 group A member 1)
- NT5DC1 (5'-nucleotidase domain containing 1)
- NWD1 (NACHT and WD repeat domain containing 1)
- NXNL1 (nucleoredoxin like 1)
- OCA2 (OCA2 melanosomal transmembrane protein)
- PDZD2 (PDZ domain containing 2)
- PDZRN3 (PDZ domain containing ring finger 3)
- PHACTR2 (phosphatase and actin regulator 2)
- PIP5K1B (phosphatidylinositol-4-phosphate 5-kinase type 1 beta)
- PKD1L2 (polycystin 1 like 2 (gene/pseudogene))
- PKNOX2 (PBX/knotted 1 homeobox 2)
- PLD5 (phospholipase D family member 5)
- PLEKHG4B (pleckstrin homology and RhoGEF domain containing G4B)
- PPFIA1 (PPFI scaffold protein A1)
- PRDM16 (PR/SET domain 16)
- PRLR (prolactin receptor)
- PROS1 (protein S)
- PTCD2 (pentatricopeptide repeat domain 2)
- ROR2 (ROR family WNT receptor 2)
- SERINC4 (serine incorporator 4)
- SGK3 (serum/glucocorticoid regulated kinase family member 3)
- SH3D19 (SH3 domain containing 19)
- SLC13A4 (solute carrier family 13 member 4)
- SLC27A1 (solute carrier family 27 member 1)
- SLC2A12 (solute carrier family 2 member 12)
- SLC39A12 (solute carrier family 39 member 12)
- SLC4A10 (solute carrier family 4 member 10)
- SLC4A5 (solute carrier family 4 member 5)
- SPATA13 (spermatogenesis associated 13)
- STIM2 (stromal interaction molecule 2)
- STOX1 (storkhead box 1)
- STX2 (syntaxin 2)
- TBC1D30 (TBC1 domain family member 30)
- TMEM185A (transmembrane protein 185A)
- TMEM260 (transmembrane protein 260)
- TRIM32 (tripartite motif containing 32)
- TRMT9B (tRNA methyltransferase 9B (putative))
- TRPM3 (transient receptor potential cation channel subfamily M member 3)
- TRPV4 (transient receptor potential cation channel subfamily V member 4)
- TYW1B (tRNA-yW synthesizing protein 1 homolog B)
- UGT2A2 (UDP glucuronosyltransferase family 2 member A2)
- USP9Y (ubiquitin specific peptidase 9 Y-linked)
- VAT1L (vesicle amine transport 1 like)
- ZBTB9 (zinc finger and BTB domain containing 9)
- ZDBF2 (zinc finger DBF-type containing 2)
- ZFYVE9 (zinc finger FYVE-type containing 9)
- ZNF133 (zinc finger protein 133)

Gene class: Single cell expression cluster 101: Choroid plexus epithelial cells - Ion transport
